Organism: Sus scrofa
Source: Gene Ontology annotations
Aspect: cellular component
Evidence codes: IEA electronic annotation

Genes annotated directly (1):
- CSF3 (colony stimulating factor 3): located in, IEA

GO term: endocytic vesicle lumen
The volume enclosed by the membrane of an endocytic vesicle.
Identifier: GO:0071682
Parent terms: is a intracellular organelle lumen; part of endocytic vesicle
